Organism: Homo sapiens
Source: RegNetwork

Targets (417):
ABCB1 ACAA1 ACOX1 ACOX2 ACP3 ACSL1 ACTA1 ADAM28 ADAMTS3 ADAMTS4 ADIPOQ ADIPOR1 ADIPOR2 AHR AKR1B1 AKR1C3 AKT1 ALB ALDH1A3 ALPP AMH ANGPTL4 APOA1 APOB APOBR
APOC3 APOE APOL2 APPBP2 AR AREG ARG1 ARG2 ASB2 ATAD2 ATF2 ATP2A2 AVP BAG1 BCL2 BRCA1 BSG BTF3P11 BTG1 BTG2 CALM1 CALR CASP1 CASP3 CASP7
CASP8 CAV1 CCN3 CCND1 CCND2 CCNE1 CCNG1 CCNH CD36 CD38 CD40 CD83 CDC25A CDC25B CDC37 CDC6 CDH1 CDH11 CDH13 CDH2 CDK1 CDK20 CDK6 CDK7 CDK9
CDKN1A CETP CITED2 CLK3 COX5B CPT1A CPT1B CPT2 CRABP2 CREBBP CRH CRISP1 CRISP3 CTDSP2 CTNNB1 CUL4B CXCL8 CYP19A1 CYP1A1 CYP26A1 CYP27A1 CYP4A11 CYP7A1 CYP7B1 DAP3
DAXX DBI DCAF6 DDC DHRS4 DRD1 ECM1 EDN1 EFCAB6 EGFR ELF4 ELK1 ELK4 EP300 ERBB2 ERBB3 ESR1 ESR2 ETS1 ETV1 ETV5 F9 FABP1 FABP3 FADS2
FBP2 FCER1A FGB FGF13 FGF2 FGF8 FGFBP1 FGFR1 FHL2 FKBP4 FLNA FN1 FOLH1 FOXA1 FOXO1 GADD45A GADD45B GADD45G GAK GAPDH GATA3 GATD3 GCK GNMT GOT1
GREB1 GRIP1 GSK3B GSN GSTP1 GTF2F1 GTF2F2 GTF2H1 H3-3A HDAC1 HES1 HIF1A HIPK3 HMGB1 HMGCS1 HMGCS2 HMMR HMOX1 HNF1A HNF1B HOXA1 HOXA4 HOXA7 HOXB4 HOXC8
HOXD4 HSD11B1 HSD17B1 HSP90AA1 HSP90AB1 HSP90B1 IARS1 IBSP ICAM1 IDE IFI16 IFNAR1 IGF1R IGFBP3 IGFBP5 IL2 IL6 IL6ST INS IRAK2 JMJD1C JUN KAT2B KAT5 KAT7
KCNH4 KCNH8 KDM1A KHSRP KIF1A KISS1 KISS1R KLF5 KLK1 KLK14 KLK15 KLK2 KLK3 KLK4 KLKB1 KRT19 LCP1 LIPA LIPE LPL MAP4K2 MAPK1 MAPK3 MDM2 MED1
MED14 MID1 MIF MMP9 MUC1 MUC4 MUC5AC MYB MYBBP1A MYC MYCN MYH6 NAT1 NCOA1 NCOA2 NCOA3 NCOA4 NCOA6 NCOR1 NCOR2 NDRG1 NEDD9 NFKB1 NFKBIA NISCH
NKX2-1 NKX3-1 NOL3 NONO NOX1 NR0B1 NR0B2 NR1D1 NR1H3 NR2C1 NR2C2 NR3C1 NR3C2 NR5A1 NRAS NRIP1 NSD1 NUDT6 PA2G4 PAK6 PC PCAT4 PCK1 PDHA1 PEBP1
PELP1 PGC PIAS1 PIAS2 PIAS3 PIAS4 PIGR PIP PKD1 PLAAT4 PLAT PLAU PMEPA1 PML PNRC1 PNRC2 POU1F1 POU2F1 POU5F1 PPARG PPARGC1A PPBP PPP2R2C PRKCA PRMT1
PRPF6 PSCA PSMC3IP PTEN PTGER2 PTGS1 PTGS2 PTHLH PTPN1 PXN RAC3 RACK1 RAD54L2 RAD9A RAF1 RAN RANBP9 RARA RARB RARG RB1 RBAK RCHY1 RELA REST
RETN RNASEL RNF14 RNF4 RPE65 RUNX1 RUNX2 S100A8 S100A9 SART3 SAT1 SCARB1 SCD SCGB1D1 SEMA6B SEPTIN7 SERPINB5 SERPINE1 SERPINF1 SESN1 SFTPB SLC10A2 SLC25A4 SLC5A5 SMAD1
SMAD3 SMAD4 SMARCA1 SMARCA2 SMPD1 SNORD116-1 SOS1 SP1 SPDEF SRC SRD5A3 SRY STAT3 STAT5B STIM1 STRA6 STUB1 SUMO1 SVIL TBP TCF4 TCF7 TCF7L2 TG TGFA
TGFB1 TGFB1I1 TGFB2 TGIF1 TGM1 TH THPO TJP1 TLE5 TMF1 TMPRSS2 TMSB10 TNFAIP2 TNFRSF11B TNFRSF1B TPO TRIM24 TRIP4 TRPS1 TSC1 TSC2 TSG101 UBE2I UBE3A UCN
UCP1 UCP2 UCP3 UGT1A10 UGT2B15 UGT2B4 USP26 UXT VEGFA VIM WEE1 WIPI1 WNT7B XIAP XRCC5 XRCC6 ZMIZ1

Regulator: AR (androgen receptor)
